Organism: Homo sapiens
Source: Harmonizome dataset HPO Gene-Disease Associations
Set type: phenotype
Association: gene-phenotype associations by mapping disease genes to disease phenotypes
Measurement: association by data aggregation

Genes (50):
ACTB, ACTG1, AHI1, AKT1, BCOR, BMP4, C12orf57, CASK, CC2D2A, CCDC22, CEP290, CEP41, CHD7, CHN1, CLDN19, CRYBA4, FGF3, HHAT, INPP5E, KDM6A, KMT2D, LRP2, MKS1, NAA10, PAX2,
PIGL, PORCN, PTEN, RAB18, RAB3GAP1, RAB3GAP2, RPGRIP1L, RS1, SALL1, SALL4, SEMA3E, SIX6, TBC1D20, TBX22, TFAP2A, TMEM114, TMEM138, TMEM216, TMEM231, TMEM237, TMEM67, VSX2, WASHC5, YAP1, ZNF423

Gene list: chorioretinal coloboma
Absence of a region of the retina, retinal pigment epithelium, and choroid. (Human Phenotype Ontology, HP_0000567)
Link: http://compbio.charite.de/hpoweb/showterm?id=HP:0000567
